Organism: Aspergillus nidulans FGSC A4
Source: Gene Ontology annotations
Aspect: biological process
Evidence codes: IBA biological aspect of ancestor; IEA electronic annotation

Genes annotated directly (2):
- ANIA_06732 (putative cytokinesis EF-hand protein Cdc4): involved in, IBA; IEA
- sepA: involved in, IBA

Genes annotated directly: involved in, IEA (5):
ANIA_04706, ANIA_04963, ANIA_08831, ANIA_11104, pfy1

Further genes annotated to more specific terms (1):
ANIA_09463

GO term: mitotic actomyosin contractile ring assembly
Any actomyosin contractile ring assembly that is involved in mitotic cytokinesis.
Identifier: GO:1903475
Synonyms: actomyosin contractile ring assembly involved in cytokinesis after mitosis; contractile ring assembly involved in mitotic cytokinesis; cytokinesis, actomyosin contractile ring assembly involved in mitotic cytokinesis
Parent terms: is a actomyosin contractile ring assembly; is a assembly of actomyosin apparatus involved in mitotic cytokinesis
Child terms with annotated genes: mitotic actomyosin contractile ring assembly actin filament organization (1)
